Organism: Nakaseomyces glabratus CBS 138
Source: Gene Ontology annotations
Aspect: biological process
Evidence codes: IEA electronic annotation

Genes annotated directly (1):
- CAGL0I09592g: acts upstream of or within, IEA

Further genes annotated to more specific terms (3):
- GLN1 (glutamate--ammonia ligase)
- GLT1 (glutamate synthase (NADH))
- CAGL0D00176g

GO term: L-glutamine metabolic process
The chemical reactions and pathways involving glutamine, 2-amino-4-carbamoylbutanoic acid.
Identifier: GO:0006541
Synonyms: glutamine metabolism
Parent terms: is a proteinogenic amino acid metabolic process
Child terms with annotated genes: ammonia assimilation cycle (3)
